# autosomal recessive nonsyndromic hearing loss 91

Organism: Homo sapiens
Source: GenCC gene-disease validity submissions

Genes (1):
- SERPINB6 (serpin family B member 6): limited (autosomal recessive, Ambry Genetics); strong (autosomal recessive, Labcorp Genetics (formerly Invitae)) PMID:20451170 PMID:21117948; strong (autosomal recessive, PanelApp Australia) PMID:20451170 PMID:23669344; definitive (autosomal recessive, G2P) PMID:20451170

Identifier: MONDO:0013269
